# COPANLISIB

Organism: Homo sapiens
Source: DGIdb

Targets (19):
- AURKB (aurora kinase B): CIViC
- KIT (KIT proto-oncogene, receptor tyrosine kinase): JAX-CKB
- MTOR (mechanistic target of rapamycin kinase): inhibitor; GuideToPharmacology
- NRAS (NRAS proto-oncogene, GTPase): JAX-CKB
- PIK3C2A (phosphatidylinositol-4-phosphate 3-kinase catalytic subunit type 2 alpha): inhibitor; MyCancerGenome
- PIK3C2B (phosphatidylinositol-4-phosphate 3-kinase catalytic subunit type 2 beta): inhibitor; MyCancerGenome
- PIK3C2G (phosphatidylinositol-4-phosphate 3-kinase catalytic subunit type 2 gamma): inhibitor; MyCancerGenome
- PIK3C3 (phosphatidylinositol 3-kinase catalytic subunit type 3): inhibitor; MyCancerGenome
- PIK3CA (phosphatidylinositol-4,5-bisphosphate 3-kinase catalytic subunit alpha): inhibitor; CIViC, CancerCommons, ChEMBL, ClearityFoundationBiomarkers, ClearityFoundationClinicalTrial, GuideToPharmacology, JAX-CKB, MyCancerGenome, MyCancerGenomeClinicalTrial, OncoKB, TTD
- PIK3CB (phosphatidylinositol-4,5-bisphosphate 3-kinase catalytic subunit beta): inhibitor; ClearityFoundationClinicalTrial, GuideToPharmacology, MyCancerGenome, MyCancerGenomeClinicalTrial
- PIK3CD (phosphatidylinositol-4,5-bisphosphate 3-kinase catalytic subunit delta): inhibitor; ChEMBL, ClearityFoundationClinicalTrial, GuideToPharmacology, MyCancerGenome, MyCancerGenomeClinicalTrial, TTD
- PIK3CG (phosphatidylinositol-4,5-bisphosphate 3-kinase catalytic subunit gamma): inhibitor; ClearityFoundationClinicalTrial, GuideToPharmacology, MyCancerGenome, MyCancerGenomeClinicalTrial, TTD
- PIK3R1 (phosphoinositide-3-kinase regulatory subunit 1): inhibitor; ClearityFoundationBiomarkers, MyCancerGenome, MyCancerGenomeClinicalTrial
- PIK3R2 (phosphoinositide-3-kinase regulatory subunit 2): inhibitor; MyCancerGenome, MyCancerGenomeClinicalTrial
- PIK3R3 (phosphoinositide-3-kinase regulatory subunit 3): inhibitor; MyCancerGenome, MyCancerGenomeClinicalTrial
- PIK3R4 (phosphoinositide-3-kinase regulatory subunit 4): inhibitor; MyCancerGenome, MyCancerGenomeClinicalTrial
- PIK3R5 (phosphoinositide-3-kinase regulatory subunit 5): inhibitor; MyCancerGenome, MyCancerGenomeClinicalTrial
- PIK3R6 (phosphoinositide-3-kinase regulatory subunit 6): inhibitor; MyCancerGenome, MyCancerGenomeClinicalTrial
- PTEN (phosphatase and tensin homolog): ClearityFoundationBiomarkers, JAX-CKB
